supranuclear
Homo sapiens, Harmonizome dataset GeneRIF Biological Term Annotations

Set type: biological term
Association: gene-biological term associations from literature-supported statements describing functions of genes
Measurement: association by literature curation

Genes (20):
- ATXN2 (ataxin 2)
- B4GALNT3 (beta-1,4-N-acetyl-galactosaminyltransferase 3)
- CDK5 (cyclin dependent kinase 5)
- CHRM1 (cholinergic receptor muscarinic 1)
- CHRM2 (cholinergic receptor muscarinic 2)
- CHRM4 (cholinergic receptor muscarinic 4)
- CRHR1 (corticotropin releasing hormone receptor 1)
- DCTN1 (dynactin subunit 1)
- DYNC1H1 (dynein cytoplasmic 1 heavy chain 1)
- EIF2AK3 (eukaryotic translation initiation factor 2 alpha kinase 3)
- LRRK2 (leucine rich repeat kinase 2)
- MAPT (microtubule associated protein tau)
- MINK1 (misshapen like kinase 1)
- NAT2 (N-acetyltransferase 2)
- PIN1 (peptidylprolyl cis/trans isomerase, NIMA-interacting 1)
- PITX3 (paired like homeodomain 3)
- SMURF2 (SMAD specific E3 ubiquitin protein ligase 2)
- SNCA (synuclein alpha)
- TARDBP (TAR DNA binding protein)
- VEGFA (vascular endothelial growth factor A)
